TAPBP
Homo sapiens, miEAA, miRTarBase mature

microRNAs (41):
hsa-miR-646, hsa-miR-515-5p, hsa-miR-31-5p, hsa-miR-1292-3p, hsa-miR-3167, hsa-miR-4778-3p, hsa-miR-5581-5p, hsa-miR-876-5p, hsa-miR-4668-5p, hsa-miR-4327, hsa-miR-519d-5p, hsa-miR-100-5p, hsa-miR-1290, hsa-miR-1246, hsa-miR-324-3p, hsa-miR-6775-3p, hsa-miR-5586-5p, hsa-miR-744-5p, hsa-miR-4537, hsa-miR-3152-5p, hsa-miR-338-3p, hsa-miR-4774-3p, hsa-miR-6851-3p, hsa-miR-4297, hsa-miR-597-3p,
hsa-miR-328-3p, hsa-miR-4685-5p, hsa-miR-5690, hsa-miR-129-5p, hsa-miR-1291, hsa-miR-561-3p, hsa-miR-1298-5p, hsa-miR-4530, hsa-miR-1248, hsa-miR-6499-3p, hsa-miR-4740-3p, hsa-miR-18a-3p, hsa-miR-6837-5p, hsa-miR-30a-5p, hsa-miR-519e-5p, hsa-miR-7-5p
